# negative regulation of RNA splicing

Organism: Rattus norvegicus
Source: Gene Ontology annotations
Aspect: biological process
Evidence codes: IEA electronic annotation; IMP mutant phenotype; ISO sequence orthology

Any process that stops, prevents, or reduces the frequency, rate or extent of RNA splicing.

Genes annotated directly (3):
- Angel2 (angel homolog 2): involved in, IEA; ISO
- Akt2 (AKT serine/threonine kinase 2): involved in, IMP PMID:19116344
- Ptbp2 (polypyrimidine tract binding protein 2): involved in, IMP PMID:18534753; IEA; ISO

Genes annotated directly: involved in, ISO (5):
Ptbp1 Ptbp3 Rps13 Rps26 Tmbim6

Further genes annotated to more specific terms (24):
Rnps1, Akr1c1, Celf4, Srsf4, Srsf10, Rbm10, Acin1, Sap18, Hnrnpl, Srsf9, Dyrk1a, Hnrnpk, C1qbp, Sfswap, Rbm20, Npm1, Srsf6, Hnrnpa2b1, Pcbp4, Rbm42, Srsf7, Rbmxl1, U2af2, Fblim1

Identifier: GO:0033119
Parent terms: is a negative regulation of gene expression; is a regulation of RNA splicing
Regulates: negatively regulates RNA splicing
Child terms with annotated genes: negative regulation of mRNA splicing, via spliceosome (26)
